# E2f2

Organism: Mus musculus
Source: miEAA, miRTarBase mature

microRNAs (6):
mmu-miR-129-5p, mmu-miR-21a-5p, mmu-miR-3965, mmu-miR-449a-5p, mmu-miR-547-3p, mmu-miR-590-5p
